# Tonsil-L2-epithelial Multiome

Organism: Homo sapiens
Source: Enrichr library Azimuth 2023
Set type: marker genes of a cell type
Resource: https://azimuth.hubmapconsortium.org/

Genes (9):
- ARHGEF16 (Rho guanine nucleotide exchange factor 16)
- EPHA2 (EPH receptor A2)
- ERRFI1 (ERBB receptor feedback inhibitor 1)
- KAZN (kazrin, periplakin interacting protein)
- MIR34AHG (MIR34A host gene)
- PADI1 (peptidyl arginine deiminase 1)
- PADI3 (peptidyl arginine deiminase 3)
- TMEM51 (transmembrane protein 51)
- TMEM51-AS1 (TMEM51 antisense RNA 1)
